Organism: Candida albicans SC5314
Source: Candida Genome Database phenotype annotations

Genes whose perturbation gives this phenotype (1):
- NDH51 (Ndh51p): null, homozygous diploid, classical genetics PMID:33324355

Phenotype: chemical compound accumulation: increased (alpha,alpha-trehalose)
Parent terms: is a chemical compound accumulation: increased
